# KIN (Kin17 DNA and RNA binding protein)

Organism: Homo sapiens
Source: ChEA3 tissue library, retina
Content: genes co-expressed with the factor in samples of this tissue

Co-expressed genes (300):
ZNF37BP ZC3H8 AC024560.3 ZBTB8B POLR1HASP ZNF891 ZNF445 RP11-111M22.2 ABCB4 TBCK C2orf92 PLG ABHD18 NEK5 ZBTB8A MTHFD2L SFXN2 CEP162 TERF1 MCM9 ZNF620 CEP43 DRC8 TAMM41 XKR4
FRA10AC1 SEPTIN7P2 KANSL1L C12orf56 THAP6 GPR83 RPP14 MTCYBP14 METTL6 USP15 CCDC90B ZNF273 GTF2IRD2 LRRD1 KLRG1 SHPRH AVIL MBD5 FER1L5 ATP6AP1L RP5-1198O20.5 GPALPP1 ADAT2 FER ACSBG1
ZNF37A CLEC2D TEX35 STK31 ODF2L AC010980.2 RP11-484L7.2 SLC25A34 DUSP19 LRCH3 AGO3 LHCGR ZNF286B LCN15 CHRM5 CCDC38 MCPH1 AFG1L RFTN2 POU5F2 INTU ENPP7P8 RHD ZNF619 HEMK1
PPIP5K2 PRDM14 NDUFAF6 RPS6KA5 SLC25A40 CTD-2206N4.4 EFHC1 ACBD7 TET2 DTWD1 GATAD1 HINFP B4GALNT2 TSEN2 MTERF1 TCEANC2 TSPAN19 SUCLG2P4 AP4S1 PDE10A XRCC2 COX18 ZNG1F CCDC180 AC007040.11
LRP2BP RP11-484L7.1 AP006285.1 AP006285.2 ZDHHC15 IRGM USP33 FNTA DDHD1 CFAP251 PGBD2 RP11-497H16.7 DELEC1 SPRYD4 OAZ3 ZNF713 TECRL CEP164P1 ELAPOR1 TIGD1 VWA5B1 RP11-551L14.4 TRMT10B PCDHGA8 SIMC1
GABPB2 ARHGEF38 FIRRM GK5 SPP2 GPR26 LHFPL5 F2RL3 ZC3H12D KCTD19 RP11-10O17.1 ZNF169 LINS1 LAX1 SULT1C5P RPAP2 PDE3B AP002962.1 TTC34 GPR137C SYT16 KPNA5 EFCAB3 SMIM8 ZNF788P
CATIP TMEM213 EP400P1 INSL6 NEU3 DNTTIP2 ZNF585A RP11-308D16.2 NOPCHAP1 ASPA RP11-44D5.1 SPINK9 KIAA2012 IBA57 ENTPD1 RP11-504P24.3 KIAA1328 KLF8 GLP1R RP11-820K3.3 ZNF471 PACRGL UNC80 ZNF660 RP11-15G8.1
CECR7 CATSPERB FAM221A PCDHB1 FAM180B SLC1A6 PLEKHA5 PLA2G4F ESYT3 TEDDM1 SCRG1 C4orf17 AL365202.1 IRAK1BP1 RP11-15J10.8 AC136289.1 ARL10 LRRC74B SAMD3 SPMIP5 PUS7L ANKUB1 YIPF4 DMAC2L ASB3
TMPRSS12 CTD-2554C21.2 CFL1P1 NBEAP1 SYCP1 SLC22A25 FAM228B ZCCHC4 GBP5 MGAT4EP VPS13B LIN28A MRPS31P5 SPATA6L TVP23A NXNL2 RP11-64D22.1 ZKSCAN3 C2orf81 IFT81 HIBCH BIN2P1 HTR3B SCML4 RP11-617J18.1
POLR2J2 RP11-402K9.1 CTD-3006G17.2 AKR7L CIMIP5 PGBD4 LETM2 PCDHA4 BCL2L15 ANKRD45 IGFL2 RP5-994D16.11 BEST3 KSR2 ZNF268 FBXW12 ZNF527 DFFB FAM241A RP11-646I6.3 SLC5A9 CIBAR2 MED17 RP11-453N18.1 CFAP69
NCMAP GTSF1 CSPG4P12 C3orf62 PRAM1 ZNF19 OTOA NME7 C9orf85 SHISAL2A FGF13 CLLU1 CCDC81 ORC4 AC156455.2 DBT CFAP74 ALG9 AMD1P4 MITD1 C12orf60 TMEM236 ZNF493 DNAH10 RBM28
RP11-9J18.1 ZNF829 MARCKSL1P2 LDHAL6CP DNAH12 PDE1B MAPKAPK5 CYP1A2 ANGEL2 RP11-386I23.1 ERI1 SEPTIN14 TMEM78 CACNB4 ASB4 DNAH11 PTGIR EFCAB5 AKAP19 AC138517.6 ELMOD3 CFAP299 RFX4 CYP46A1 USHBP1
